Organism: Drosophila melanogaster
Source: FlyEnrichr library GO Biological Process GeneRIF
Set type: genes linked to the term through PubMed papers that mention both

Genes (11):
AMPKalpha arm CycE mask mir-285 Pvr sd Ubqn Usp5 Vps13 yki

Gene set: cell volume homeostasis (GO:0006884)
